Compounds and their targets, Probes & Drugs
Organism: Homo sapiens
Each line gives the genes, then the name.

SIRT2 (biochemical pActivity 5.01); SIRT1 (biochemical pActivity 5.29); SIRT5 (inhibitor; biochemical pActivity 5.64) -> compound 2 [Maurer et al., 2012]
SIRT2 (biochemical pActivity 5.12) -> PD174435
SIRT2 (biochemical pActivity 5.16) -> MIND4-19
SIRT2 (biochemical pActivity 5.34) -> AGK2
SIRT2 (biochemical pActivity 5.43); LEF (biochemical pActivity 5.36); PRMT5 (biochemical pActivity 4.17) -> PD227015
SIRT2 (biochemical pActivity 5.43; cellular pActivity 5.43) -> SirReal-1
SIRT2 (biochemical pActivity 5.44) -> PD061499
SIRT2 (biochemical pActivity 5.46) -> AGK2
SIRT2 (biochemical pActivity 5.52); SIRT1 (biochemical pActivity 5.62) -> US9359293, TB
SIRT2 (biochemical pActivity 5.62) -> SirReal1-O-propargyl
SIRT2 (biochemical pActivity 5.82); LEF (biochemical pActivity 5.68) -> PD227870
SIRT2 (biochemical pActivity 6.01) -> TGFβRII-IN-3
SIRT2 (biochemical pActivity 6.02) -> PD128895
SIRT2 (biochemical pActivity 6.24) -> PD128445
SIRT2 (biochemical pActivity 6.4; cellular pActivity 6.38) -> SirReal2
SIRT2 (biochemical pActivity 6.6; cellular pActivity 6.6) -> PROTAC Sirt2 Degrader-1
SIRT2 (biochemical pActivity 6.73; cellular pActivity 6.7); HDAC3 (cellular pActivity 6.85); NCOR2 (cellular pActivity 6.85) -> Sirt2-IN-1
SIRT2 (biochemical pActivity 6.75) -> RK-9123016
SIRT2 (biochemical pActivity 7.3) -> US9359293, TM
SIRT2 (biochemical pActivity 7.55); SIRT1 (biochemical pActivity 4.01) -> Thiomyristoyl
SIRT2 (cellular pActivity 5.46); SIRT3 (cellular pActivity 4.42) -> PRO-SIRT2
SIRT2 (cellular pActivity 6.96) -> TM-P2-Thal
SIRT2 (cellular pActivity 7.04) -> TM-P4-Thal
SIRT2 (inhibitor; biochemical pActivity 7.59; cellular pActivity 7.82) -> RW-78
SIRT2 (inhibitor; biochemical pActivity 8.74); SIRT3 (inhibitor; biochemical pActivity 8.49); SIRT1 (inhibitor; biochemical pActivity 8.17) -> compound 17 [PMID: 23570514]
SIRT3 (biochemical pActivity 4.31; cellular pActivity 3.89); SIRT2 (biochemical pActivity 4.85; cellular pActivity 5.76); SIRT1 (inhibitor; biochemical pActivity 7.42; cellular pActivity 6.8) -> selisistat
SIRT3 (biochemical pActivity 4.34); METAP2 (biochemical pActivity 6.58) -> PD064912
SIRT3 (biochemical pActivity 5.16); PARP1 (inhibitor) -> Carba-Nicotinamide-Adenine-Dinucleotide
SIRT3 (biochemical pActivity 5.73; cellular pActivity 5.27); SIRT1 (biochemical pActivity 5.18; cellular pActivity 5.3); SIRT2 (inhibitor; biochemical pActivity 7.14; cellular pActivity 7.14) -> compound 86 [PMID: 26982234]
SIRT3 (biochemical pActivity 6.68) -> ADTL-SA1215
SIRT3 (biochemical pActivity 7.37); SIRT1 (biochemical pActivity 6.41); SIRT2 (biochemical pActivity 6.32) -> SIRT3-IN-1
SIRT3 (biochemical pActivity 7.55); SIRT2 (biochemical pActivity 7.17); SIRT1 (biochemical pActivity 6.96) -> PD127904
SIRT3 (biochemical pActivity 8.14); SIRT2 (biochemical pActivity 8.96); SIRT1 (biochemical pActivity 8.37) -> SIRT-IN-2
SIRT4 (cellular pActivity 4.8) -> SIRT4-IN-1
SIRT5 (biochemical pActivity 4.58) -> SIRT5 inhibitor 4
SIRT5 (biochemical pActivity 4.74) -> SIRT5 inhibitor 6
SIRT5 (biochemical pActivity 5.25; cellular pActivity 5.25) -> SIRT5 inhibitor 3
SIRT5 (biochemical pActivity 5.3); SIRT1 (biochemical pActivity 4.66) -> SIRT5 inhibitor 8
SIRT5 (biochemical pActivity 5.32); SIRT1 (biochemical pActivity 4.02) -> SIRT5 inhibitor 9
SIRT5 (biochemical pActivity 6.96); SIRT2 (biochemical pActivity 6.96) -> SIRT5 inhibitor
